# Acetaldehyde

Organism: Homo sapiens
Source: Harmonizome dataset MW Enzyme Metabolite Associations
Set type: metabolite
Association: protein-metabolite associations from low-throughput or high-throughput metabolomics studies
Measurement: association by data aggregation

The aldehyde formed from acetic acid by reduction of the carboxy group. It is the most abundant carcinogen in tobacco smoke. (Chemical Entities of Biological Interest Ontology, CHEBI_15343)

Genes (15):
ALDH2, ADH6, ADH1B, ADH4, ADH1C, PTS, ALDH1B1, ALDH9A1, ALDH3A1, ALDH7A1, ADH1A, DERA, ADH7, ALDH3A2, AKR1A1

Link: https://www.kegg.jp/entry/C00084
